Relations of Homo sapiens IGH in curated interaction databases, through Pathway Commons

IGH interacts with ARFGEF3 (BioGRID) [PMID 33961781]; C15orf39 (BioGRID) [PMID 33961781]; ERLEC1 (BioGRID) [PMID 33961781]; FBXO2 (BioGRID) [PMID 28534482]; FOXP1 (BioGRID) [PMID 33961781]; HSPA5 (BioGRID) [PMID 33961781]; LONP2 (BioGRID) [PMID 33961781]; N4BP2L2 (BioGRID) [PMID 33961781]; NR1I3 (BioGRID) [PMID 21988832]; PAX5 (BioGRID) [PMID 33961781]; PPIA (BioGRID) [PMID 33961781]; PRNP (BioGRID) [PMID 36543142]; RAB7A (BioGRID) [PMID 29360040]; SNCA (BioGRID) [PMID 31270237]; SNX1 (BioGRID) [PMID 33961781]; SNX2 (BioGRID) [PMID 33961781]; SNX6 (BioGRID) [PMID 33961781]; TUBA4A (BioGRID) [PMID 33961781]; TUBB8 (BioGRID) [PMID 33961781].